Cervus nippon nippon: curated Gene Ontology annotations
Source: UniProt-GOA
Evidence codes: ISS sequence or structural similarity

mitochondrial inner membrane (cellular component, GO:0005743)
- MT-CYB (Cytochrome b): located in, ISS
